# Modified Amino Acid Biosynthetic Process (GO:0042398)

Organism: Homo sapiens
Source: Enrichr library GO Biological Process 2026
Set type: genes annotated to a Gene Ontology biological process
Resource: http://www.geneontology.org/

Genes (15):
- GAMT (guanidinoacetate N-methyltransferase)
- SEPHS2 (selenophosphate synthetase 2)
- MGST2 (microsomal glutathione S-transferase 2)
- GCLM (glutamate-cysteine ligase modifier subunit)
- PTDSS2 (phosphatidylserine synthase 2)
- SEPSECS (Sep (O-phosphoserine) tRNA:Sec (selenocysteine) tRNA synthase)
- GGT1 (gamma-glutamyltransferase 1)
- PLSCR1 (phospholipid scramblase 1)
- SEPHS1 (selenophosphate synthetase 1)
- GCLC (glutamate-cysteine ligase catalytic subunit)
- GATM (glycine amidinotransferase)
- HAGH (hydroxyacylglutathione hydrolase)
- GSS (glutathione synthetase)
- PTDSS1 (phosphatidylserine synthase 1)
- MTHFS (methenyltetrahydrofolate synthetase)
